ZNRF1 (Homo sapiens): relations recorded in MSigDB transcription factor motif sets

ZNRF1 has its expression controlled by E2F1; MAZ; MEIS1; PITX2; STAT1; TCF3; VDR; ZBTB14; ZEB1.